Gene set: regulation of nuclear division (GO:0051783)
Species: Drosophila melanogaster
Database: FlyEnrichr library GO Biological Process 2018
Set type: genes annotated to a Gene Ontology biological process

Genes (29):
- CycA (Cyclin A)
- kni (knirps)
- Xpd (Xeroderma pigmentosum D)
- slmb (supernumerary limbs)
- Rca1 (Regulator of cyclin A1)
- Asciz (ASCIZ zinc finger protein)
- knrl (knirps-like)
- CycG (Cyclin G)
- gwl (greatwall)
- CycB3 (Cyclin B3)
- Myb (Myb oncogene-like)
- mei-41 (meiotic 41)
- ago (archipelago)
- endos (endosulfine)
- CycJ (Cyclin J)
- 14-3-3epsilon (14-3-3epsilon)
- dgt5 (dim gamma-tubulin 5)
- Klp3A (Kinesin-like protein at 3A)
- mio (missing oocyte)
- dgt3 (dim gamma-tubulin 3)
- nej (nejire)
- dgt4 (dim gamma-tubulin 4)
- dgt6 (dim gamma-tubulin 6)
- CycD (Cyclin D)
- CycB (Cyclin B)
- CycE (Cyclin E)
- Nek2 (Nek2)
- rux (roughex)
- fzr (fizzy-related)
